# response to hydrogen peroxide (GO:0042542)

Organism: Caenorhabditis elegans
Source: WormEnrichr library GO Biological Process AutoRIF Predicted zscore
Set type: genes predicted for the term from their co-expression with genes already linked to it

Genes (200):
unc-103 unc-73 atgp-1 exc-7 clip-1 jph-1 pde-6 par-1 gfrl-1 nlp-14 K02A6.3 glb-24 nkb-1 lin-2 lec-3 unc-64 sem-4 egl-19 cebp-1 K09E9.4 rgs-6 seb-3 nep-26 pck-1 exc-5
nrsn-1 hif-1 cmk-1 tmc-1 kvs-3 arcp-1 spv-1 frm-3 kin-29 ncr-1 tps-1 unc-58 nlg-1 abts-3 F28E10.1 tom-1 F28C1.3 rimb-1 tyra-3 F21D12.3 nep-21 unc-2 T23F2.2 rpy-1 kcnl-1
olrn-1 unc-14 slo-2 unc-7 F54G2.1 ncx-4 camt-1 dop-5 tax-6 marc-5 C14A4.12 tpa-1 pitp-1 ZC581.9 glt-4 cest-26 kin-1 mrp-1 egl-2 H10E21.5 unc-53 unc-49 twk-17 gbb-1 vhp-1
daf-5 kin-2 T01E8.1 jip-1 exp-2 ptl-1 nep-2 acy-3 zfh-2 dmsr-1 slo-1 mfsd-6 H11E01.3 trp-2 Y43F8C.3 F20D6.8 tub-2 unc-9 F32B5.6 egl-8 shk-1 unc-16 mef-2 gpcp-1 unc-18
mdl-1 ace-2 lin-14 lgc-39 T28D6.4 nhr-1 lim-9 mig-39 ptp-1 C34F6.10 bam-2 ZK470.2 hda-4 saeg-1 igeg-1 F46G10.2 fmil-1 ptp-3 lin-18 klp-4 gar-2 sipa-1 ida-1 pde-1 rbf-1
rhgf-1 lev-10 dgk-1 lin-59 glb-25 npr-28 nhr-3 unc-82 deb-1 ckr-2 plc-1 xbx-5 dyc-1 dmsr-8 rig-6 cdka-1 unc-43 T28D6.5 unc-13 ilcr-1 shl-1 mca-3 dyn-1 Y54G2A.26 cpna-5
nlp-8 ceh-18 qui-1 egl-10 unc-10 aex-3 lgc-56 tent-5 T13H5.1 frm-8 dop-2 bug-1 srr-4 pde-4 nhr-45 syd-1 unc-36 F32B5.7 inx-1 mpz-1 sma-9 C26D10.6 DH11.5 F10E7.9 trk-1
nrx-1 twk-2 toe-4 aat-5 pef-1 K05F1.6 zoo-1 gbb-2 pdfr-1 clh-2 nep-11 gpa-7 dlk-1 jun-1 unc-79 mgl-2 ncs-2 dgk-5 T12A7.2 dnbp-1 kcc-2 unc-104 hir-1 nhr-88 unc-80
